valine sensor activity
Macaca mulatta, Gene Ontology annotations

Binding to and responding, e.g. by conformational change, to changes in the cellular level of valine.

Identifier: GO:0160233
Parent terms: is a amino acid sensor activity
Aspect: molecular function
Evidence codes: IEA electronic annotation

Genes annotated directly (1):
- HDAC6 (histone deacetylase 6): enables, IEA
